# K63-linked polyubiquitin modification-dependent protein binding (GO:0070530)

Organism: Homo sapiens
Source: miEAA, GO Annotations indirect mature

microRNAs (489):
hsa-miR-887-3p, hsa-miR-587, hsa-miR-193a-3p, hsa-miR-4434, hsa-miR-5194, hsa-miR-185-5p, hsa-miR-106a-5p, hsa-miR-7161-3p, hsa-miR-6826-3p, hsa-miR-196a-5p, hsa-miR-15b-5p, hsa-miR-34a-5p, hsa-miR-4435, hsa-miR-6851-5p, hsa-miR-548ao-5p, hsa-miR-488-5p, hsa-miR-299-3p, hsa-miR-3689d, hsa-miR-3926, hsa-miR-548aj-3p, hsa-miR-548j-3p, hsa-miR-4252, hsa-miR-5585-5p, hsa-miR-6865-3p, hsa-miR-4784,
hsa-miR-8080, hsa-miR-4296, hsa-miR-4470, hsa-miR-1268b, hsa-miR-4667-3p, hsa-miR-5698, hsa-miR-6512-3p, hsa-miR-7703, hsa-miR-4712-3p, hsa-miR-93-5p, hsa-miR-1255b-5p, hsa-miR-655-5p, hsa-miR-6073, hsa-miR-711, hsa-miR-6738-5p, hsa-miR-6838-5p, hsa-miR-877-5p, hsa-miR-153-5p, hsa-miR-3619-5p, hsa-miR-1257, hsa-miR-7153-5p, hsa-miR-4537, hsa-miR-7160-5p, hsa-miR-670-3p, hsa-miR-421,
hsa-miR-513a-3p, hsa-miR-770-5p, hsa-miR-296-5p, hsa-miR-4510, hsa-miR-5087, hsa-miR-6500-5p, hsa-miR-7977, hsa-miR-6811-3p, hsa-miR-25-3p, hsa-miR-619-5p, hsa-miR-519d-3p, hsa-miR-4755-3p, hsa-miR-2276-5p, hsa-miR-146a-5p, hsa-miR-6134, hsa-miR-375-3p, hsa-miR-5682, hsa-miR-4478, hsa-miR-362-3p, hsa-miR-339-5p, hsa-miR-548aj-5p, hsa-miR-4279, hsa-miR-17-5p, hsa-miR-4475, hsa-miR-6849-3p,
hsa-miR-548aq-3p, hsa-miR-1268a, hsa-miR-6873-5p, hsa-miR-485-5p, hsa-miR-4284, hsa-miR-4320, hsa-miR-1238-3p, hsa-miR-1278, hsa-miR-520g-5p, hsa-miR-1468-3p, hsa-miR-4524b-3p, hsa-miR-486-5p, hsa-miR-92b-3p, hsa-miR-6773-3p, hsa-miR-3616-5p, hsa-miR-7854-3p, hsa-miR-124-3p, hsa-miR-6832-5p, hsa-miR-222-5p, hsa-miR-4783-5p, hsa-miR-17-3p, hsa-miR-4306, hsa-miR-6795-3p, hsa-miR-892b, hsa-miR-3910,
hsa-miR-6083, hsa-miR-6746-5p, hsa-miR-1255b-2-3p, hsa-miR-1197, hsa-miR-4282, hsa-miR-6855-5p, hsa-miR-130a-5p, hsa-miR-548c-3p, hsa-miR-6823-5p, hsa-miR-455-3p, hsa-miR-506-3p, hsa-miR-6731-5p, hsa-miR-3074-3p, hsa-miR-6510-5p, hsa-miR-4717-3p, hsa-miR-490-5p, hsa-miR-548a-3p, hsa-miR-1252-5p, hsa-miR-519b-5p, hsa-miR-132-3p, hsa-miR-381-3p, hsa-miR-548m, hsa-miR-27b-3p, hsa-miR-3187-5p, hsa-miR-1285-3p,
hsa-miR-513b-5p, hsa-miR-6760-5p, hsa-miR-30a-5p, hsa-miR-6764-5p, hsa-miR-4729, hsa-miR-186-5p, hsa-miR-642b-3p, hsa-miR-548aw, hsa-miR-1252-3p, hsa-miR-199a-3p, hsa-miR-143-5p, hsa-miR-373-5p, hsa-miR-5581-3p, hsa-miR-548ar-3p, hsa-miR-7-5p, hsa-let-7a-5p, hsa-miR-8056, hsa-miR-616-5p, hsa-miR-1228-3p, hsa-miR-6516-5p, hsa-miR-4670-3p, hsa-miR-23b-3p, hsa-miR-2054, hsa-miR-4663, hsa-miR-5011-5p,
hsa-miR-92a-3p, hsa-miR-4789-5p, hsa-miR-1248, hsa-miR-6722-3p, hsa-miR-6133, hsa-miR-6874-5p, hsa-miR-6770-5p, hsa-miR-1237-3p, hsa-miR-548ax, hsa-miR-548b-3p, hsa-miR-371b-5p, hsa-miR-583, hsa-miR-4633-3p, hsa-miR-548s, hsa-miR-133a-3p, hsa-miR-3128, hsa-miR-6504-3p, hsa-miR-6721-5p, hsa-miR-218-5p, hsa-miR-933, hsa-miR-3675-3p, hsa-miR-103a-3p, hsa-miR-367-3p, hsa-miR-1914-3p, hsa-miR-4430,
hsa-miR-3147, hsa-miR-192-5p, hsa-miR-4516, hsa-miR-30c-5p, hsa-miR-504-3p, hsa-miR-93-3p, hsa-miR-3130-5p, hsa-miR-532-3p, hsa-miR-1277-5p, hsa-miR-6856-5p, hsa-miR-424-5p, hsa-miR-6734-5p, hsa-miR-574-5p, hsa-miR-510-3p, hsa-miR-142-3p, hsa-miR-6837-3p, hsa-miR-6514-3p, hsa-miR-573, hsa-miR-3667-3p, hsa-miR-658, hsa-miR-586, hsa-miR-5189-5p, hsa-miR-215-5p, hsa-miR-484, hsa-miR-1915-3p,
hsa-miR-6847-3p, hsa-miR-8069, hsa-miR-19b-3p, hsa-miR-6851-3p, hsa-miR-4765, hsa-miR-548g-3p, hsa-miR-4722-5p, hsa-miR-3162-5p, hsa-miR-1307-3p, hsa-miR-548ae-3p, hsa-miR-575, hsa-miR-125b-2-3p, hsa-miR-4698, hsa-miR-7-1-3p, hsa-miR-548x-3p, hsa-miR-6859-3p, hsa-miR-6837-5p, hsa-miR-4643, hsa-miR-1827, hsa-miR-3150b-3p, hsa-miR-1295b-5p, hsa-miR-875-5p, hsa-miR-5582-3p, hsa-miR-361-5p, hsa-miR-363-3p,
hsa-miR-412-3p, hsa-miR-6734-3p, hsa-miR-6754-3p, hsa-miR-4662a-5p, hsa-miR-342-3p, hsa-miR-3202, hsa-miR-4303, hsa-miR-520c-5p, hsa-miR-20b-5p, hsa-miR-548am-3p, hsa-miR-1199-5p, hsa-let-7b-5p, hsa-miR-16-1-3p, hsa-miR-4644, hsa-miR-6758-5p, hsa-miR-3942-3p, hsa-miR-6129, hsa-miR-6771-3p, hsa-miR-5708, hsa-miR-6751-3p, hsa-miR-6853-5p, hsa-miR-1292-3p, hsa-miR-518a-5p, hsa-miR-3978, hsa-miR-199b-3p,
hsa-miR-197-3p, hsa-miR-5586-3p, hsa-miR-4793-3p, hsa-miR-23a-3p, hsa-miR-4649-3p, hsa-miR-615-3p, hsa-miR-522-5p, hsa-miR-605-3p, hsa-miR-548az-3p, hsa-miR-214-3p, hsa-miR-505-3p, hsa-miR-383-3p, hsa-miR-527, hsa-miR-5681b, hsa-miR-5700, hsa-miR-8077, hsa-miR-125b-5p, hsa-miR-4659b-3p, hsa-miR-193b-5p, hsa-miR-6499-3p, hsa-miR-5688, hsa-miR-6720-5p, hsa-miR-548f-3p, hsa-miR-214-5p, hsa-miR-377-5p,
hsa-miR-6878-5p, hsa-miR-1236-5p, hsa-miR-766-3p, hsa-miR-5591-3p, hsa-miR-3144-3p, hsa-miR-7846-3p, hsa-miR-6875-3p, hsa-miR-338-5p, hsa-miR-8075, hsa-miR-4733-5p, hsa-miR-107, hsa-miR-24-3p, hsa-miR-3190-5p, hsa-miR-1229-3p, hsa-miR-95-5p, hsa-miR-26b-5p, hsa-miR-6846-3p, hsa-miR-6744-5p, hsa-miR-136-3p, hsa-miR-2681-5p, hsa-let-7e-5p, hsa-miR-32-5p, hsa-miR-8059, hsa-miR-190a-3p, hsa-miR-10a-5p,
hsa-miR-4322, hsa-miR-495-3p, hsa-miR-7151-5p, hsa-miR-6887-3p, hsa-miR-6513-5p, hsa-miR-708-5p, hsa-miR-3679-3p, hsa-miR-3714, hsa-miR-19a-5p, hsa-miR-761, hsa-miR-6890-5p, hsa-miR-409-3p, hsa-miR-4311, hsa-miR-6860, hsa-miR-4789-3p, hsa-miR-1255a, hsa-miR-423-5p, hsa-miR-6783-5p, hsa-miR-4457, hsa-miR-5100, hsa-miR-29c-3p, hsa-miR-5692a, hsa-miR-6741-3p, hsa-miR-526a-5p, hsa-miR-122-5p,
hsa-let-7f-5p, hsa-miR-20a-5p, hsa-miR-3129-5p, hsa-miR-192-3p, hsa-miR-19a-3p, hsa-miR-6858-3p, hsa-miR-2278, hsa-miR-6872-3p, hsa-miR-548e-3p, hsa-miR-545-3p, hsa-miR-4524a-3p, hsa-miR-5580-5p, hsa-miR-4635, hsa-miR-1284, hsa-miR-6884-5p, hsa-miR-21-5p, hsa-miR-155-5p, hsa-miR-450b-3p, hsa-miR-518f-5p, hsa-miR-513c-3p, hsa-miR-491-3p, hsa-miR-4756-5p, hsa-miR-215-3p, hsa-miR-767-5p, hsa-miR-98-5p,
hsa-miR-603, hsa-miR-5587-5p, hsa-miR-188-5p, hsa-miR-3652, hsa-miR-6771-5p, hsa-miR-335-3p, hsa-miR-7152-5p, hsa-miR-6077, hsa-miR-6130, hsa-miR-106b-5p, hsa-miR-638, hsa-miR-7-2-3p, hsa-miR-4709-3p, hsa-miR-4533, hsa-miR-4777-5p, hsa-miR-500a-3p, hsa-miR-500b-3p, hsa-miR-4676-5p, hsa-miR-16-5p, hsa-miR-580-5p, hsa-miR-1909-3p, hsa-miR-146b-5p, hsa-miR-7850-5p, hsa-miR-9-5p, hsa-miR-548x-5p,
hsa-miR-651-3p, hsa-miR-329-3p, hsa-miR-15a-5p, hsa-miR-548e-5p, hsa-miR-6892-5p, hsa-miR-181a-5p, hsa-miR-6728-5p, hsa-miR-6759-3p, hsa-miR-128-3p, hsa-miR-4438, hsa-miR-3160-3p, hsa-miR-5582-5p, hsa-miR-612, hsa-miR-4265, hsa-miR-4471, hsa-miR-4781-3p, hsa-miR-939-3p, hsa-miR-31-5p, hsa-miR-296-3p, hsa-miR-5093, hsa-miR-665, hsa-miR-3929, hsa-miR-4678, hsa-miR-6079, hsa-miR-1292-5p,
hsa-miR-548ah-3p, hsa-miR-4659a-3p, hsa-miR-23c, hsa-miR-494-3p, hsa-miR-1276, hsa-miR-450a-1-3p, hsa-miR-6879-3p, hsa-miR-512-5p, hsa-miR-519a-5p, hsa-miR-497-5p, hsa-miR-1253, hsa-miR-661, hsa-miR-3649, hsa-miR-4261, hsa-miR-3135b, hsa-miR-6127, hsa-miR-4799-5p, hsa-miR-29b-3p, hsa-miR-769-3p, hsa-miR-4482-5p, hsa-miR-4801, hsa-miR-154-5p, hsa-miR-6867-5p, hsa-miR-6871-3p, hsa-miR-324-5p,
hsa-miR-140-5p, hsa-miR-500a-5p, hsa-miR-548f-5p, hsa-miR-8485, hsa-miR-4648, hsa-miR-3170, hsa-miR-610, hsa-miR-548g-5p, hsa-miR-18a-5p, hsa-miR-3925-5p, hsa-miR-6880-5p, hsa-miR-425-5p, hsa-miR-125a-5p, hsa-miR-519c-5p, hsa-miR-195-5p, hsa-miR-7151-3p, hsa-miR-548o-3p, hsa-miR-646, hsa-miR-4638-5p, hsa-miR-936, hsa-miR-1321, hsa-miR-3148, hsa-let-7c-5p, hsa-miR-6507-5p, hsa-miR-3185,
hsa-miR-335-5p, hsa-miR-133b, hsa-miR-4668-5p, hsa-miR-1323, hsa-miR-193b-3p, hsa-miR-508-5p, hsa-miR-518e-5p, hsa-miR-6500-3p, hsa-miR-5703, hsa-miR-374a-5p, hsa-miR-1912-3p, hsa-miR-3688-3p, hsa-miR-8063, hsa-miR-6086, hsa-miR-3184-5p, hsa-miR-4684-5p, hsa-miR-642a-3p, hsa-miR-518d-5p, hsa-miR-5089-5p, hsa-miR-3941, hsa-miR-141-5p, hsa-miR-410-3p, hsa-miR-10b-5p, hsa-miR-892a, hsa-miR-4731-3p,
hsa-miR-4802-3p, hsa-miR-4739, hsa-miR-29a-3p, hsa-miR-3606-3p, hsa-miR-6868-3p, hsa-miR-8085, hsa-miR-523-5p, hsa-miR-7162-3p, hsa-miR-411-5p, hsa-miR-3658, hsa-miR-4708-5p, hsa-miR-4425, hsa-miR-4685-5p, hsa-miR-5580-3p
